# MP_DECREASED_CIRCULATING_GLUCOCORTICOID_LEVEL

Organism: Mus musculus
Source: MSigDB 2026.2.Mm, Mammalian Phenotype Ontology

less than normal blood concentration of the corticosteroids regulating carbohydrate metabolism and exhibiting anti-inflammatory activity

Members (42):
Acd Armc5 Avpr1b Clock Crebrf Crh Crhr1 Crtc2 Cyp11a1 Cyp11b1 Fkbp5 Gal Gramd1b Gramd1c Gt(ROSA)26Sor H6pd Hmgn1 Hmgn3 Hsd11b1 Ifitm1 Il1b Ldlr Lipc Mc2r Mpzl3
Mrap Ndufa1 Nmu Nnt Npy2r Nr3c1 Ntrk2 Pomc Prlhr Selenom Slc23a2 Star Tacr1 Tbx19 Tlr2 Tsc22d3 Zscan10

Exact source: MP:0003368
